Organism: Homo sapiens
Source: Harmonizome dataset PFOCR Pathway Figure Associations 2023
Set type: pathway

Genes (14):
CCL20, CCR2, CCR6, COMP, CR2, CXCL1, CXCL2, CXCL3, CXCR4, MMP10, MMP12, MMP3, SMS, THBS2

Gene list: PMC2374452__F5
Molecular pathways of rheumatoid arthritis-related cartilage destruction as reflected by the in vitro model (Pathway Figure Optical Character Recognition, )
Study: PMC2374452
Link: https://pfocr.wikipathways.org/figures/PMC2374452__F5.html
